Organism: Rattus norvegicus
Source: Rat Genome Database disease ontology annotations
Evidence codes: IAGP association of genotype and phenotype; IDA direct assay; IEP expression pattern; IMP mutant phenotype; ISO sequence orthology; ISS sequence or structural similarity

Genes annotated directly (111):
- Ace (angiotensin I converting enzyme): IMP PMID:19164508
- Acp5 (acid phosphatase 5, tartrate resistant): ISO from ClinVar PMID:21217752
- Adm (adrenomedullin): IEP PMID:16735801; IEP PMID:20431304; ISO from CTD PMID:15063164
- Agt (angiotensinogen): ISO from CTD PMID:11459117 | disease progression, IEP PMID:15888567
- Agtr2 (angiotensin II receptor, type 2): IMP PMID:19139720
- Aif1 (allograft inflammatory factor 1): IEP PMID:17035944
- Alb (albumin): ISO from CTD PMID:17161813
- Alox15 (arachidonate 15-lipoxygenase): IEP PMID:7967345
- Alox5ap (arachidonate 5-lipoxygenase activating protein): onset, IEP PMID:14733414
- Anxa5 (annexin A5): IEP PMID:11271515
- Apoe (apolipoprotein E): ISO PMID:21801865
- Axl (Axl receptor tyrosine kinase): IDA PMID:11290560
- Bcl2l11 (Bcl2-like 11): ISO PMID:10576740
- Bdkrb1 (bradykinin receptor B1): ISO PMID:20448019
- C1qa (complement C1q A chain): susceptibility, ISO PMID:8840296
- C3 (complement C3): IDA PMID:11950907
- C6 (complement C6): IAGP PMID:10807586
- Ccl1 (C-C motif chemokine ligand 1): IEP PMID:11157384; ISO from CTD PMID:10385480
- Ccl2 (C-C motif chemokine ligand 2): ISO from CTD PMID:10385480
- Ccl3 (C-C motif chemokine ligand 3): ISO from CTD PMID:10385480; ISO PMID:18941245
- Ccl4 (C-C motif chemokine ligand 4): ISO from CTD PMID:10385480
- Ccl5 (C-C motif chemokine ligand 5): ISO from CTD PMID:10385480
- Ccl7 (C-C motif chemokine ligand 7): IDA PMID:11157384; ISO from CTD PMID:10385480
- Cd163 (CD163 molecule): ISO PMID:26339412
- Cd59b (CD59b molecule): IMP PMID:7523753
- Cfd (complement factor D): ISO from CTD PMID:14675043
- Cfh (complement factor H): ISO PMID:17344423
- Cfi (complement factor I): ISO from ClinVar PMID:24036952; ISS from MouseDO
- Clcn5 (Cl-/H+ antiporter 5): ISO from ClinVar PMID:25741868
- Cndp1 (carnosine dipeptidase 1): ISO PMID:20851293
- Col4a3 (collagen type IV alpha 3 chain): IDA PMID:11158397
- Col4a4 (collagen type IV alpha 4 chain): ISO from ClinVar PMID:25741868
- Col4a5 (collagen type IV alpha 5 chain): ISO from ClinVar PMID:17576681
- Cpb2 (carboxypeptidase B2): ISO PMID:18612543
- Csf1 (colony stimulating factor 1): ISO PMID:11477167
- Cx3cl1 (C-X3-C motif chemokine ligand 1): IEP PMID:14605272
- Cx3cr1 (C-X3-C motif chemokine receptor 1): IEP PMID:14605272; IMP PMID:10432400
- Cxcr3 (C-X-C motif chemokine receptor 3): ISO from CTD PMID:12517959
- Des (desmin): ISO from CTD PMID:20962747
- Elane (elastase, neutrophil expressed): ISO PMID:19752320
- Ep300 (EP300 lysine acetyltransferase): ISO PMID:17125594
- Esr1 (estrogen receptor 1): ISO from CTD PMID:20962747
- F2 (coagulation factor II, thrombin): ISO PMID:15164604; ISO PMID:17519558
- Fas (Fas cell surface death receptor): ISO from CTD PMID:21880982 | treatment, ISO PMID:9466307
- Fbn1 (fibrillin 1): IEP PMID:16282705; IEP PMID:16395273
- Fcgr2a (Fc gamma receptor 2A): ISO PMID:19050295
- Fcgr2b (Fc gamma receptor 2B): ISO PMID:19640933
- Fcgr3a (Fc gamma receptor 3A): ISO PMID:19050295
- Fn1 (fibronectin 1): disease progression, ISO PMID:20484935
- Fos (Fos proto-oncogene, AP-1 transcription factor subunit): IEP PMID:11880336 | treatment, IEP PMID:31821871
- Gas6 (growth arrest specific 6): IDA PMID:11290560
- Gdnf (glial cell derived neurotrophic factor): treatment, ISO PMID:22105543
- Gja5 (gap junction protein, alpha 5): IEP PMID:22945766
- Ifng (interferon gamma): ISO from CTD PMID:1825860; ISO PMID:21546865; ISO PMID:22495297
- Il10 (interleukin 10): ISO from CTD PMID:10910440
- Il18 (interleukin 18): ISO from CTD PMID:18462998
- Il1a (interleukin 1 alpha): ISO PMID:10469263
- Il1b (interleukin 1 beta): ISO from CTD PMID:10910440
- Il1r1 (interleukin 1 receptor type 1): ISO PMID:17500042
- Il1rn (interleukin 1 receptor antagonist): ISO PMID:21304992; ISO PMID:22241891
- Il2 (interleukin 2): ISO from CTD PMID:10910440
- Il2ra (interleukin 2 receptor subunit alpha): ISO from CTD PMID:10910440
- Il6 (interleukin 6): ISO from CTD PMID:9403216
- Inf2 (inverted formin 2): ISO from ClinVar PMID:25741868
- Itga3 (integrin subunit alpha 3): IEP PMID:19662603
- Itgam (integrin subunit alpha M): ISO PMID:19752320
- Itgb1 (integrin subunit beta 1): IEP PMID:19662603
- Itgb2 (integrin subunit beta 2): ISO PMID:15277234; ISO PMID:19752320
- Itgb3 (integrin subunit beta 3): IEP PMID:8083378; ISO PMID:11051455
- Jund (JunD proto-oncogene, AP-1 transcription factor subunit): ISO from CTD PMID:18443593
- Klkb1 (kallikrein B1): ISO PMID:2173275
- Lamb2 (laminin subunit beta 2): ISO from ClinVar PMID:25741868
- Ltbp1 (latent transforming growth factor beta binding protein 1): IEP PMID:16282705
- Ltc4s (leukotriene C4 synthase): IEP PMID:7827126
- Mapk1 (mitogen activated protein kinase 1): ISO PMID:20203158
- Mir100 (microRNA 100): ISO from CTD PMID:25758243
- Mir10b (microRNA 10b): ISO from CTD PMID:25758243
- Mmp3 (matrix metallopeptidase 3): IEP PMID:23224597; ISO PMID:15034162
- Mpo (myeloperoxidase): ISO PMID:17267745 | disease progression, ISO PMID:19238910
- Ms4a1 (membrane spanning 4-domains A1): IEP PMID:7538648
- Mthfr (methylenetetrahydrofolate reductase): ISO PMID:22111818
- Ngf (nerve growth factor): ISO PMID:19169037; ISO from CTD PMID:24244623
- Notch2 (notch receptor 2): ISO from ClinVar
- Nppa (natriuretic peptide A): ISO PMID:12654066
- Parp1 (poly (ADP-ribose) polymerase 1): severity, ISO PMID:19454727
- Pdgfb (platelet derived growth factor subunit B): treatment, IMP PMID:11316849
- Pdgfd (platelet derived growth factor D): IMP PMID:21866094
- Pla2g7 (phospholipase A2 group VII): ISO PMID:8730430
- Plce1 (phospholipase C, epsilon 1): ISO from ClinVar PMID:25741868
- Pomc (proopiomelanocortin): ISO from CTD PMID:4368615
- Pparg (peroxisome proliferator-activated receptor gamma): ISO from CTD PMID:11318962
- Prf1 (perforin 1): IMP PMID:17622272
- Ptafr (platelet-activating factor receptor): treatment, IMP PMID:1668710
- Ptk2b (protein tyrosine kinase 2 beta): ISO PMID:11774117
- Scgb1a1 (secretoglobin family 1A member 1): ISO PMID:18558621
- Serpine1 (serpin family E member 1): treatment, ISO PMID:12897205
- Smad1 (SMAD family member 1): IEP PMID:15591053
- Spp1 (secreted phosphoprotein 1): disease progression, IMP PMID:20720406
- Tbxas1 (thromboxane A synthase 1): IDA PMID:10560941
- Tf (transferrin): severity, ISO PMID:22607047
- Thbd (thrombomodulin): ISO from ClinVar
- Tlr2 (toll-like receptor 2): ISO PMID:16849506
- Tlr4 (toll-like receptor 4): ISO PMID:16849506; ISO PMID:20844472
- Tnf (tumor necrosis factor): ISO from CTD PMID:10910440
- Tnfrsf1a (TNF receptor superfamily member 1A): disease progression, ISO PMID:20525973 | treatment, ISO PMID:23400706
- Tnfrsf1b (TNF receptor superfamily member 1B): ISO PMID:15841213; ISO PMID:22449555 | treatment, ISO PMID:23400706
- Tpo (thyroid peroxidase): ISO PMID:8393543
- Vcam1 (vascular cell adhesion molecule 1): ISO PMID:18574676
- Vegfa (vascular endothelial growth factor A): treatment, ISO PMID:15195119
- Wdr19 (WD repeat domain 19): ISO from ClinVar PMID:23683095
- Wt1 (WT1 transcription factor): ISO from CTD PMID:20962747

Further genes annotated to more specific terms (255):
A2m, Abca1, Ace2, Ackr1, Acsm3, Acta2, Actn4, Actr3, Adam10, Add1, Add2, Ager, Agtr1a, Angpt2, Anln, Apoa1, Apoc3, Arhgap24, Aurkb, Avil, B4galt1, Bax, Bbs2, Bbs7, Bcl2,
C1qb, C1qc, C2, C7, Card9, Casp9, Cat, Ccl11, Ccl17, Ccl20, Ccl22, Ccn2, Ccr1, Ccr5, Ccr6, Cd14, Cd274, Cd2ap, Cd40, Cd40lg, Cd44, Cd80, Cdk2, Cdkn1a, Cdkn1b,
Cep120, Cep290, Cfb, Cfhr1, Chga, Clu, Cmas, Col1a1, Col4a1, Coq2, Coq8b, Coro1c, Cplane1, Crb2, Crp, Csf1r, Ctla4, Cubn, Cxcl12, Cxcr1, Cxcr2, Ddx41, Defa5, Dgke, Dusp1,
Edn1, Egf, Esr2, Eya1, F5, Fabp1, Fat1, Fcar, Fgfr1, Foxf1, Foxm1, Gaa, Gadd45g, Gnaq, Gp6, Gpr183, Hadhb, Havcr1, Hbegf, Hpse, Hr, Hspb1, Igf1r, Il13, Il17a,
Il4, Inpp5e, Itga4, Itga8, Itgb4, Jag1, Jak1, Kif15, Lair1, Laptm5, Lcn2, Lgals1, Lhfpl2, Lipc, Lmx1b, Lpl, Lrp2, Lrpap1, Magi2, Man2b1, Map3k5, Mapk14, Mapk8, Mbl2, Med28,
Mertk, Mif, Mir125a, Mir146a, Mir193a, Mir20a, Mme, Mmp1, Mmp12, Mmp14, Mmp2, Mmp9, Mpv17, Ms4a6a, Mtor, Mtr, Muc20, Myh10, Myh9, Myo1e, Myo9a, Myoc, Nos2, Nphp1, Nphp4,
Nphs1, Nphs2, Nppb, Nqo1, Nr3c1, Nr4a1, Nup107, Nup205, Nup93, Otub1, Pax2, Pcna, Pdcd1, Pde5a, Pdss2, Pf4, Pfn1, Pias1, Pkd1, Plau, Plekha7, Plekha7<em4Mcwi>, Plg, Pmm2, Podxl,
Pon1, Ppara, Ppp3ca, Ppp3cb, Prc1, Ptger2, Ptger3, Ptgs1, Ptpru, Rap1gap, Rapgef1, Reg1a, Ren, Rgs2, Rhoa, Rnls, Rpgrip1l, RT1-Ba, RT1-Bb, RT1-Db1, RT1-Hb-ps1, Scarb2, Sdccag8, Sele, Sell,
Selp, Serpinb7, Serping1, Sgpl1, Shc1, Shc1<em4Mcwi>, Shh, Slc26a3, Slc2a1, Slc34a1, Slc43a3, Slit2, Smarcal1, Snrpe, Sox18, Sparc, Spry2, Srgap1, St6galnac2, Stat1, Stat3, Stat4, Stat6, Syk, Synpo,
Tctn2, Tgfb1, Tgfbr2, Timp1, Tlr1, Tlr11, Tlr5, Tlr6, Tlr7, Tlr8, Tlr9, Tmem63c, Tnfaip2, Tnfrsf11b, Tnfsf13, Tnfsf13b, Tnfsf14, Trim8, Trpc6, Tslp, Umod, Vav3, Vldlr, Vsig4, Vwf,
Was, Xcl1, Xpo5, Zmpste24, Zxdc

Disease: glomerulonephritis
A nephritis that causes inflammation of the glomeruli located in kidney.
Identifier: DOID:2921
Synonyms: Bright disease
Parent terms: is a nephritis; is a Glomerular Diseases
Child terms with annotated genes: glomerulosclerosis (131); lupus nephritis (53); lipoid nephrosis (6); membranous glomerulonephritis (32); acute proliferative glomerulonephritis (18); IgA glomerulonephritis (86); rapidly progressive glomerulonephritis (18); anti-basement membrane glomerulonephritis (53); mesangial proliferative glomerulonephritis (51); immune-complex glomerulonephritis (1); C1q Deficiency (3)
